# MP_DECREASED_HEMATOPOIETIC_CELL_NUMBER

Organism: Mus musculus
Source: MSigDB 2026.2.Mm, Mammalian Phenotype Ontology

fewer than expected number of cells of the hematopoietic lineage

Members (1759):
Cdhr3, Igkc, Tespa1, Sell, Dmgdh, Rps12, Grk6, Ecsit, Jarid2, Clk1, Snai2, Col10a1, Zfpm1, Foxo1, Pld3, Vpreb1a, Pank3, Egfr, Rln3, Kif13b, Dbnl, Acsl4, Hps5, Tmcc2, Cx3cl1,
Ndst3, Sdhb, Samd9l, Zfp574, Ndufs3, Rpe65, Hk1, Mslnl, Msi2, Suco, Irf4, Fbxl19, Anapc7, Rasa3, Paox, Dll1, Bean1, Zkscan17, Pcgf2, Lama4, Arhgef5, Mettl4, Wrnip1, Zfp950, Malt1,
Abcg8, Il17f, Ltbp3, Dkk3, Gfi1, Ccdc88b, Ampd1, Ankrd60, Cemip, Skint2, Jag2, Diaph1, Pkhd1l1, Bad, Usp12, Uaca, Aif1, Tmem126a, Rps19, Cd8a, Tnf, Nudt15, Fasl, Cbfb, D030056L22Rik,
Il36g, Cyth2, Nipsnap3b, Cxcl12, Hmox2, Arhgdia, Mir142hg, Chd7, Dph6, Hs3st3a1, Chrna5, Myh1, Stx11, Clpp, Cd70, Lrrk1, Aim2, Aqp11, Serpinb2, Fgf10, Chic1, Trgc1, Lgals9, Pknox1, Ccr2,
Capza1, Ager, Wnt1, Tmem64, Il18bp, Sema4f, Lamc3, Aldh3a2, Knstrn, Pnp, Ank1, Mefv, Orai1, Gm20517, Vps13b, Prr7, Fam110b, Acta2, Irf8, Fibp, Ncr1, Fastk, Nrxn1, Naa35, Spink14,
Myo1g, Il10ra, Cdyl2, Zfp260, Chd2, Trip13, Atp13a5, Fas, Trf, Gdpd4, Rel, St6gal1, Mir150, Tspan33, Zfp28, Ccbe1, Plaur, Ptn, Trp53bp1, Sun1, Matn4, Pmepa1, Pfdn1, Tagln2, Ptpn2,
Tcaim, H2ax, Atl2, Traj18, Klrc1, Klhdc2, Fli1, Cacybp, Chrac1, Aspm, Mcl1, Nedd9, Kmt2a, Cxcr2, Nfkbia, Pou2af1, Nedd4, Gstz1, Slfn2, Dapp1, Il1rl1, Saxo1, Sp3, F3, Abcc10,
Irf2, Procr, Il21, Rhpn1, Crip3, Hspa9, Atp5mg, Usp45, Mmp25, Ube2i, Selenow, Grsf1, Zbtb16, Fbxw8, Sgms1, Kmt2d, Bcl2l11, Ipp, Il23a, Avp, Coro1a, Epg5, Arhgap21, Il4, Tnip1,
Lancl2, Crlf3, Bmf, Pbx1, Cxcl14, Angptl7, Srgn, Gmds, Cimap2, 2810408A11Rik, Cd74, Rfx5, Tusc2, Smoc1, Serf1, Sirt6, Sting1, Susd6, Mkrn2, Lcp2, Zfp593, Rbm7, Stat3, Rgs5, Dlgap4,
Yod1, Fancd2, Epas1, Mycn, Rnf8, Col7a1, Cd28, Flt3, Atp6v0d1, Mir142, Ikbkb, Vdr, Il2rb, Dock2, S1pr1, Sox17, Deup1, Ube2b, Ccl2, Jchain, Col4a2, Cd59a, Il22, Dock8, St14,
Tnfrsf1a, Wac, Smc5, Cnot4, Ccl21a, Ccl25, Abcc2, Zrsr2, Heph, Ubxn11, Psmb10, Slc1a5, Epor, Nbeal2, Hddc2, Card11, Bcl2l1, Parp2, Tex29, Myd88, Notch3, Gsx1, Smarcc2, Bcl6b, Adamts13,
Itga4, Pld4, Ppm1d, Fancl, Macroh2a1, Ppargc1a, Cd19, Sele, Mmaa, Rasgrp3, Setd1a, Kit, Rapgef4, Chrna7, Thpo, Ighm, Ecm1, Rabl3, Mag, Hcls1, Mras, Atp11c, Tspo2, Mmp19, Cps1,
Fos, Lif, Fcrl2, Arid5a, Tapbp, Mttp, B3galt2, Paxx, Gper1, St3gal4, Mrps18c, Chmp4c, Btg1, Ncoa3, Mgl2, Mbtd1, Lgmn, Rag2, Pip4k2c, Rragc, Alas2, Tbc1d4, Fads1, Fanci, Cd40,
Ighg1, Plce1, Arhgef2, Ubd, Smap1, Ets1, Lrfn2, Wwox, Dicer1, Ska2, Mycl, Tmc8, Dyrk1b, Atg4b, Bclaf1, Pou2f2, Parp14, Myc, Aqp12, Fcmr, Gimap3, Rnf216, Mta3, Ebi3, Tmem127,
Lig1, Pkn1, Bscl2, Mfap2, Trappc9, Atad2b, Prr30, Slc11a1, Dnttip1, Kcnn4, Usp38, Entpd1, Prkcq, Il2ra, Chrnb2, Il17a, Tnks, Ablim3, Spred1, Rpl5, Mtus1, Slc33a1, Kcnj10, Pstpip2, Zfp36l2,
Col4a5, Pole3, Kmt2b, Timd6, Bckdha, Snx27, Brip1, Bcl3, Plek, Gimap1, Afdn, Morrbid, Ruvbl2, Col4a1, Mtx2, Fzd9, Rap1gap, Braf, Tubb1, Npas2, Adam28, Dsg3, Id1, Fcer1a, Cmtm4,
Ppp1r15b, Mir451a, Sirpa, Nkx2-3, Rps9, Tom1l2, Zfp474, Mertk, Ep300, Prss54, Tox, Sf3b1, Gadd45a, Tspan3, Arhgef4, C5ar1, Unc93b1, Mafg, Tmub2, Dlk1, Fam76b, Pard3, Glb1l2, C3, Dkc1,
Smad3, Sppl2a, Mta1, Ano5, Lta, Tmem115, Ido1, Git2, Chordc1, Nherf2, Clcf1, Flt3l, Ap1g1, Cd3e, Npm1, Tal1, Rras2, Pycard, Nampt, Nsl1, Tet2, Cd209b, Tlr7, Nlrp12, Nfkbid,
Il13, Cldn3, Zfp683, Parl, Prdm11, Pik3cg, Nfatc1, Galnt1, Itgb3, Nudcd3, Traf3ip3, Hnrnpd, Rabggta, Slc19a2, Tex2, Il4ra, Bag3, Sdc4, Adgrg3, Chst1, Apex2, Runx1, Ube2j2, Zbtb7a, Trib2,
Arhgap17, B2m, Slc29a1, Bhlhe40, Amt, Atm, Pura, Zfp787, Gda, Sytl1, Pros1, Yipf5, Pik3c2a, Havcr2, Bmi1, Ercc5, Atp8a1, Myo1c, Kif5c, Prkch, Cd84, Prkce, Psme3, Ghrhr, Synpo2,
Prdm1, Fes, Peak1, Cd47, Tgfb1, Tnfsf11, Usp42, Rap1gds1, Ccnd3, Osmr, Syn3, Casp8, B3gnt5, Klf13, Rtp3, Slc11a2, Rad50, Hnrnph1, Ppp2r2b, Shisa6, Dsg1b, Cdk6, Nbn, Il10, Ccl19,
Rpl27a, Gna11, E2f4, Atpaf1, Tti1, Cd24a, 4933405L10Rik, Rwdd1, Cycs, Mmp9, Msantd3, Pnma8b, Dclre1c, Socs4, Itfg2, Gnao1, Nr3c1, Gata1, Eftud2, Rnf168, Hspb8, Jak1, Jam3, Usp54, Adipor2,
Rhbdl2, Xbp1, Srsf9, Fcer1g, Nos3, Brd1, Ccdc32, C9orf72, Il5ra, Zfp605, Got1, Zfp462, Ifi205, Rassf5, Stat5b, Socs1, Tyrobp, Dcaf15, Ctc1, Myo1e, Tbk1, Ppp3cb, Lyst, Herc6, Cdkn1a,
Pold4, D5Ertd579e, Fbxo11, Dusp16, Btnl6, Asb7, Crlf2, Pdia6, Adm, Trem2, Eml3, Atp8b1, Ltb, Clec4g, Dmtf1, Rassf2, Sec63, Tox2, Mgat5b, Fntb, Pole4, Ercc6l2, Bcl6, Fgfr4, Marchf1,
Zeb1, Vegfa, Kdelr1, Tlr4, Rarres2, Zdbf2, Npepps, Eml1, Rplp1, Dnajc11, Nfe2l2, Slc38a10, Dhfr, Sfn, Magt1, Il34, Gpr22, Prpf40a, Mc4r, Sfxn4, Tpp2, Rasal3, Ccr7, Tnfsf13b, Acsl5,
Pebp1, Cxcl9, Gp1ba, Galnt3, Slc39a3, Cebpa, Mir125a, Camp, Kras, Irag1, Bnip2, Riox2, Lbp, Crabp2, Arhgef6, Maea, Grap2, Trpm4, Slc4a1, Tubal3, Galr1, Rela, Xcr1, Xrcc6, Tbc1d22a,
Hells, Fanca, Rigi, Itk, Tssk5, Traf3, Fnip1, Ppbp, Whrn, Zc3h12c, Kctd2, Clec4e, Arhgap45, Bahd1, Naaa, Zbtb46, Spi1, Fhip1b, Gon4l, Ttc7, Upf3b, Psph, Tmprss6, Mbip, Trmt2a,
Vav1, Rcsd1, Csf3, Pfkfb2, Fpr2, Il1r1, Il6, Kl, Rab19, Farsa, Myo3b, Kcne2, Npy1r, Bloc1s2, Ccdc92, Tmem150b, Acbd5, Atn1, Asxl1, Ptchd1, Pbx4, Stat6, Lgals2, Slc17a1, Fhit,
Mdk, Sorbs1, Gimap5, Tbx21, Prps1, Marchf6, Gimap8, Fgfr3, Prmt7, Krtap8-1, Atf4, Ciita, Cxcl16, Pla1a, Bcl2, Slc37a4, Lrrc78, Ndst2, Fdx2, Notch2, Cstb, Lama2, Thap11, Gpr15lg, Mdm4,
Cd34, C3ar1, Prss27, Cds2, Nxpe5, Tsc22d3, Sit1, Fbn2, Rapgef2, Ranbp10, Prkcz, Pax5, Treml1, Acvr2a, Atp5if1, Tap1, Crebbp, Cdh17, Csf2rb, Plcg2, Cnn2, Cyp27b1, Aurka, Jak2, Myo6,
Ebf1, Cyld, Mpnd, Rag1, Ercc1, Fyn, Emg1, Gcnt1, Nfatc2ip, Itgax, Irf1, Rc3h1, Tacc3, Magix, Zftraf1, Stk26, Ywhab, Rasgrp1, Parg, Asb2, Prkaa1, Ccdc198, Txnip, Cd3g, Tcea2,
Cd79b, Slx4, Nlrp1a, Epsti1, Tmem97, Stx7, Cdkn1c, Wdr37, Lyn, Dpp4, Cd44, Gcnt2, Bin2, Ugcg, Ifne, Gab2, Dhx40, Pgm3, Gnmt, Snx10, H2-Aa, Fabp7, Piezo1, Mdm2, Slc29a3,
Mmp2, Tmem121b, Hemgn, Wbp1l, Rac2, Niban3, Senp1, Pcdhb22, E2f1, Kcnip4, Pcbp3, Usp1, Klhl14, Adipor1, Slc13a3, Slc6a6, Tmem268, Edc4, Pou2af3, Dock11, Gba1, Arid3c, Mcpt8, Ciao2a, Serpina3i,
H2-K1, Gm5544, Myb, Btf3, Mrc1, Zbtb7b, Tm7sf2, Tnfrsf9, Cd101, Satb1, Ang, Ackr3, Erg, Tnfrsf13c, G6pc3, Msx2, Ctsa, Il2rg, Pla2g6, Gt(ROSA)26Sor, Ovol1, Cd302, Nek8, Frmd3, Med18,
Gp2, Cdc7, Esyt3, Ube3c, Cd79a, Slu7, Fyb1, Sin3b, Myct1, C5ar2, Zbtb1, Thra, Phactr1, Sun5, Csf1, Tiparp, Pth, Kpna1, Cab39, Camk4, Iqce, Phf8, Cpeb4, Dmp1, Ogn,
Mpig6b, Cerk, Hmgb1, Cr2, Lcn2, Vav2, Foxo3, Gigyf2, Ier3, S1pr5, Egr1, Prkdc, Ykt6, Adamts16, Plekhg2, Agk, Ms4a4a, Ezh1, Mllt10, Igll1, Sirt1, Nub1, Ptdss1, Sash3, Lmbr1l,
Tcf3, Tuba4a, Ccr6, Rab27a, Aire, Zc3h7b, Hmgn5, Lrp5, Tgm2, Cadm1, Batf3, Hprt1, Agtpbp1, Adgrb1, Fstl1, Bhlhe41, Tlr5, Aste1, Fermt3, Duox2, Arhgap30, Arid3a, Golga5, Mgrn1, Sap130,
Ikbkg, Dnal1, Tinf2, Id2, Bach2, Foxp3, Wnt4, Mir210, Gpr83, Dtx1, Rras, Msn, Klhl18, Spata24, Arhgap15, Mbd5, Ssbp2, Man2a1, Hcst, Cacnb4, Apoe, Sipa1, Relb, Abcg5, Prkag1,
Tyk2, Akap8l, Gpatch2, Il7r, Tfr2, Rxfp4, Cftr, Ppic, Stra6l, Rexo2, Tcirg1, Bdp1, Rnf10, Slc22a7, Plac9, Ptpn22, Hpse, Btk, Eomes, Usp18, Sox21, Hcn2, Hrh1, Nras, Ralgps1,
Il1rl2, Mysm1, Unc13d, Trex1, Sharpin, Trank1, Elmod1, Mpv17, Itga6, Hint1, Phf19, Was, Galr2, Pttg1, Snrnp40, Pkd1, Slc25a42, Urah, Fgl1, Slc7a1, Cbfa2t3, Rgs1, Ldlrad4, Cd207, Kera,
Aicda, Xrcc5, B4galt1, Bcl11b, Klhdc7b, Asah1, Ltb4r1, Zswim1, Exoc6, Prss56, Klk8, Fundc2, Dock10, C1galt1, Hsf2bp, Gse1, Pclaf, Sod1, Pthlh, Wdr59, Fgfrl1, Fgf23, Pitpnm1, Ccl3, Hmbox1,
Usp32, Pml, Synj1, Mavs, Stk4, Pik3ap1, Ccl5, Arhgdib, Eipr1, Tor3a, Wipf1, Usp5, Sqstm1, Il21r, Prkcd, Etv2, Hr, Mir146, Tent5a, Ing5, Nmnat3, Actr8, Atr, Ifnar2, Zdhhc2,
Stat5a, Cdan1, Serpinb1a, Thbs1, Six1, Vps33a, Patz1, Tpm4, Ibsp, Cd6, Gab3, Arid5b, Cdh23, Mzb1, Micu1, Ago2, Adgrf5, Xcl1, Asl, Nucb1, Epdr1, Etv6, Lck, Trp53, Gp1bb,
Gjd4, Diaph3, Cfi, Ddah1, Npffr2, C1ql3, Prss57, Bmp4, Tarm1, Mocos, Tnfrsf1b, Snd1, Zfp804a, Skida1, Ifng, Gatm, Zfand2b, Cdk5rap2, Kitl, Mideas, Themis, Ier5l, Phf20l1, Ctsd, Cd86,
Bcr, Oxr1, Lrrc3, Ccr5, Faap20, Ms4a7, Ifnar1, Itch, Slc23a4, Ighd, Brd2, Mthfd1, Cyp1a1, Dcaf11, Fubp1, Phf20, Fancc, Cxcr4, Ctsl, Tmod3, Krt1, Clcnkb, Mki67, Arb2a, Dyrk2,
Fam3d, Baiap2, Fbn1, Rorc, Ctla4, Brpf1, Psmb11, Rreb1, Itgam, Htra2, Serpini2, Trim39, H2-Q10, Lgals3, Cd27, Serpina3g, Ltbr, Sh2d1a, Inpp5d, 9430015G10Rik, Stk17b, Slc19a1, Klhl6, Nfil3, Rb1,
Klf1, Syk, Gh, Dtnbp1, Zc3h11a, Cytip, Mospd2, Epb42, Itgal, Comt, Bcl10, Emcn, Trem1, Ptcra, Hcfc1, Esrra, Hyal2, Apc, Arpc1b, Cd274, Foxn1, Mir148a, Rwdd2a, Zfp207, Mgat2,
Ltbp4, Tmc6, Pla2g2d, F2rl1, Sesn1, Pdcd1lg2, Pdgfrb, Traf6, Pcdh7, Prkcb, Hnrnpll, Enam, Ndufv1, Cebpb, Bub1b, Babam1, Nr1d1, Stat1, Cbl, Pik3cd, Dlgap2, Flnb, Zc3h12d, Ggct, Npc2,
Fam120c, Morc3, Aspscr1, Rhoh, Srfbp1, Elk4, Cog6, Pou1f1, Nhej1, Kctd1, Carm1, Atp2b1, Ltn1, Ankrd28, Ppia, Id3, Trim56, Ncor1, Ccr3, Cabp1, Thbs4, Il17c, Ptpn18, Tcf7, Hs1bp3,
Cst7, Sbk1, Mfap5, Shank2, Clec4d, Runx2, 4931422A03Rik, Plscr1, Abcc9, Spns2, Mybl1, Ccr10, Kcne1, Lmod3, Parvb, Gm36723, Il15ra, Mvk, Mettl5, Spink2, Pik3r1, Atf2, Mif, Il5, Psmb9,
Hivep2, Klf16, Trib1, Inhbb, Tap2, Spp1, Mllt3, Gabpa, Sla2, Tnrc6a, Gulo, Gimap6, Nae1, Nup98, Ciapin1, Siglecg, Rft1, Alpl, Nlrp10, Gtf2a1l, Akap13, Prf1, Inha, Rgs13, Adss2,
Acoxl, Snx15, Stk33, Carmil2, Cfhr1, Fam234b, Dele1, Nkg7, Mitf, Tshr, Ptpn6, Ofcc1, Cxcr1, Cxcl5, Rnf24, Il27, Sgpl1, Tle4, Il17rb, Pdss2, Lat, Csnk1g3, Sfrp1, Mcm3, Grin1,
Dntt, Col4a3, Lca5l, Mmgt2, Cd1d1, Blnk, Trdmt1, Ireb2, Rhof, Plcd1, Lbr, Elmo1, Son, Opn3, Acp2, Fech, Nrbp1, Adora2a, Tsc22d2, Arrb1, Zap70, Mgat4b, Dpy19l3, Zfp771, Uevld,
Mecom, Mfsd1, Slc28a1, Lep, Kcnb2, Aldoa, Nlrp3, Nfkb1, Itgb6, Gkn2, Plaat1, Mtss1, Kat6a, Smarcb1, Sgsm1, Tpi1, Cblif, Ppp1r18, Npy2r, Apbb1ip, Prom2, Vkorc1l1, Stat2, Cib1, Ctsg,
Ecrg4, Cd320, Ewsr1, Gata3, Mir155, Zfx, Csf3r, Ptgs2os, Gpatch4, Calcrl, Kctd9, 1700016L21Rik, Scarb2, Ccr4, Ankrd11, Cyrib, Pgc, Sh2d3c, Hax1, Hoxb4, Vwf, Hcfc2, Ripk1, Ajuba, Akap11,
Zfp760, Rgs4, Cxcl15, Ankrd9, Ccdc171, Cd38, Itga2b, Ntn4, Plpp6, Itgad, Dgkz, Pik3r6, Sparc, Ccr9, Rhobtb1, Ldha, Atg16l2, Tpo, Siglec1, Lair1, Usp17lc, Mettl16, Jak3, Fgd3, Mfng,
Arhgef1, Vps13a, Rgs18, Traj33, Prss50, Tnfrsf17, Bmp7, Arid4a, Ptch2, Osm, Plekho2, G6pdx, Cbs, Fibcd1, Zdhhc13, Gfi1b, Mpzl2, BC049715, Abca1, Rab3gap2, Cpa3, Zfp335, Il17ra, Marchf9, Itgae,
Teddm1a, Krt34, Tspan9, P2rx5, Atosb, Kiss1r, Ly6g6d, Sema4d, Cd72, Acsl3, Slc4a4, Wdr1, C2cd3, Guk1, H2-DMa, Ric1, Cd69, Polm, Itgb7, Lrrcc1, Wfdc2, Pgf, Cx3cr1, Batf, Cpm,
Il6st, Dip2b, Cibar1, Prkg1, Cttnbp2, Hsd17b1, Lsm14a, Irgm1, Irf2bp2, Pdik1l, Icos, Smarcal1, Bmal1, Aff1, Nr4a1, Dck, Fbxw26, Tti2, Gpr18, Picalm, Zbtb21, Peds1, Runx3, Tcf12, Il25,
Ifnb1, Rab13, Stk10, Pax1, Polg, Ncf2, AA467197, Il33, Zranb1, Lcp1, Selp, Shcbp1, Cd177, Thop1, Cux1, Samd1, Ogdh, Tmem248, Foxp1, B4galt4, B4galt3, Ly6a, Rpa1, Tm6sf2, Il1a,
Gpr183, Hgf, Il15, Nckap1l, Maml1, Ccl11, Adgre1, Sema5b, Mapk3, Sbf1, Tmod2, Neurl2, Myo9b, Fbxo7, C1ql4, Xpo7, Aldh2, Myh9, Sox13, Ing1, Fsbp, Hdc, Ociad1, Rab2a, Fbxo10,
Pdcd1, Gng12, Spsb2, Pus1, Tdp2, Lhcgr, Casp3, H2-M3, Htr3a, Gipc3, Rgs10, Ddrgk1, Ifngr1, Tlk1, Twsg1, Ppm1m, Ms4a1, Gpsm3, Phyh, Nfkbib, Bnip3l, Pdpr, Usp30, Tifab, Rnase2a,
Gabarapl2, Eef1a2, Cldn12, Cfap119, Elapor1, Ccl27a, Mir338, Dnmt3b, Klrk1, Setx, Ikzf1, Bbs5, Cd22, Ltv1, Zfp595, Mfsd2b, Pycr2, Rpl22, Abtb2, Spta1, Plcl2, Abcc5, Nfkb2, Glra2, Dnase2a,
Eps8l2, Lmo2, Ankrd44, Ikzf3, Nsun5, Gpc3, Parp1, Adap1, Zscan10, Trappc2l, Ticam1, Copa, Slc20a1, Cd40lg, Tlr8, Cd247, Nlrc5, Spata2, Fabp1, Fus, Dok7, Cd300a, Abl1, Trap1, Nup210,
Commd9, Meis1, Hivep3, Siglech, Sox8, Grp, Eps15, Iglc1, Atp13a3, Kmt2e, Mcm4, Ccr1, Scmh1, Epc1, Cyp19a1, Notch1, Gdf5, Nfx1, Spink6, Mllt6, Pcsk9, Ptprc, Ighg2c, Man2b2, Lrrc8a,
Klrb1, Gpr68, Pitx3, Prkab1, Duoxa2, Crbn, Ccdc166, Cd4, Nfe2, Ifitm1, Marchf8, Sh2b3, Fhip1a, Septin5, Cebpe, Neurl4, Bcl11a, Ercc2, Mir144, Pklr, Nos2, Fam53b, Zfyve16, Birc3, Pdyn,
Cd8b1, Gpr15, Qpctl, Gm5148, Sox4, Tg, Slc7a7, Esr1, Has1, Tnfrsf11a, Pgam5, Sh3bp2, Med10, Mpl, Dcun1d3, Cdk12, Sostdc1, Sik3, Elf4, Clec1b, H2-Ab1, Cdk5rap3, Amelx, Phldb1, Clic5,
Cd3d, Map3k14, Isy1, Btnl1, Il2, Gsdma3, Fndc9, Ep400, Col1a2, Irf5, Cfh, Akap9, Pcsk1, Lepr, Cd5l, Prss53, Cd59b, Ccnt1, Csf1r, Slc48a1, Cuedc1, Gnl1, Trbv14, Stim1, Cxcl10,
Zfand3, Hmox1, Nlk, Samd3, Birc2, Golt1a, Mxra7, Sptb, Hbs1l, Chi3l1, Flvcr1, Zfp36, Gpi1, Pepd, Hira, Setdb2, Fbxo36, Cd81, Mtor, Cd5, Lig4, Cd83, Traf2, Lyg1, Gm26330,
Pcdhb13, Dhx38, Klf3, Tnfsf15, Tet1, Srcap, Gnai2, Ddx52, Dynlt4, Ncaph2, Clta, Lum, Il7, Pdgfb, Agtr1a, Nipal3, Bst1, Pla2g10, Ada, Rps27l, Msh2, Mypn, Wdfy4, Farp2, Abcb1a,
Rasa1, Itpkb, Gpr55, Lyl1, Madcam1, Topors, Itgb2, Chst3, St8sia1

Exact source: MP:0011182
